Bloch-Sulzberger syndrome
Saccharomyces cerevisiae S288C, Alliance of Genome Resources disease annotations

A genodermatosis occurring mostly in females and characterized by skin changes in three phases - vesiculobullous, verrucous papillomatous, and macular melanodermic. Hyperpigmentation is bizarre and irregular. Sixty percent of patients have abnormalities of eyes, teeth, central nervous system, and skin appendages.

Identifier: DOID:12305
Synonyms: Bloch-Siemens-Sulzberger syndrome; Bloch-Siemens syndrome; incontinentia pigmenti; incontinentia pigmenti, familial male-lethal type; Incontinentia pigmenti syndrome; incontinentia pigmenti, type II
Parent terms: is a pigmentation disease; is a Skin Abnormalities; is a Genetic Skin Diseases; is a Multiple Abnormalities
Evidence codes: IEA electronic annotation

Associated genes (1):
- ERG26 (sterol-4-alpha-carboxylate 3-dehydrogenase (decarboxylating)): implicated via orthology, IEA based on Nsdhl (Mmu)
